Gene list: CCR6
Species: Homo sapiens
Database: Harmonizome dataset Pathway Commons Protein-Protein Interactions
Description: chemokine (C-C motif) receptor 6. This gene encodes a member of the beta chemokine receptor family, which is predicted to be a seven transmembrane protein similar to G protein-coupled receptors. The gene is preferentially expressed by immature dendritic cells and memory T cells. The ligand of this receptor is macrophage inflammatory protein 3 alpha (MIP-3 alpha). This receptor has been shown to be important for B-lineage maturation and antigen-driven B-cell differentiation, and it may regulate the migration and recruitment of dentritic and T cells during inflammatory and immunological responses. Alternatively spliced transcript variants that encode the same protein have been described for this gene. [provided by RefSeq, Jul 2008] (NCBI Entrez Gene Database, 1235)
Link: http://www.ncbi.nlm.nih.gov/gene/1235
Set type: interacting protein
Association: protein-protein associations from low-throughput or high-throughput protein-protein interaction data
Measurement: association by data aggregation

Genes (5):
- CCL20 (C-C motif chemokine ligand 20)
- DEFB1 (defensin beta 1)
- DEFB103B (defensin beta 103B)
- DEFB4A (defensin beta 4A)
- GRK6 (G protein-coupled receptor kinase 6)
